# Top 500 up genes for SARS-CoV-2 infection in Mesocricetus auratus hamster blood Day 14 from GSE162208

Organism: Homo sapiens
Source: Enrichr library COVID-19 Related Gene Sets 2021
Set type: gene sets from coronavirus studies: infection signatures, host interactors and screen hits
Resource: https://maayanlab.cloud/covid19/

Genes (251):
ABRACL, AIF1, ANAPC15, ANP32B, AURKAIP1, BANF1, BCAS2, BOLA2B, BTF3, CCDC12, CCDC38, CCDC91, CDC123, CEBPZOS, CETN3, CHCHD3, COPS9, COX4I1, COX6B1, COX7A2, COX7C, COX8A, COXFA4, CTXN1, CWC15,
DDRGK1, DENR, DNAJA1, DNAJA3, DNAJC2, DOK2, DPH3, DPY30, DYNLRB1, EDF1, EEF1B2, EEF1E1, EIF1B, EIF2S2, EIF3G, EIF3H, EIF3I, EIF3M, EIF4E2, EMC9, ESRRA, FAM241A, FAU, FBL, FBLN2,
FBXL15, FBXO22, GLOD5, GLRX2, GSTM3, GZMA, HCN2, HIGD1A, HIGD2A, HINT1, HINT2, HYPK, IFT20, INO80B, ISY1, JTB, KANK3, LAMTOR2, LLPH, LONP1, LSM2, LSM5, LSM6, LSM7, LTV1,
MBD3, MED11, MED22, MED30, METRN, MIEN1, MPHOSPH10, MRM2, MRPL15, MRPL27, MRPL32, MRPL43, MRPL51, MRPL52, MRPS21, MRPS9, MTIF2, NDUFA13, NDUFA7, NDUFB10, NDUFB11, NDUFB2, NDUFB3, NDUFB6, NDUFB8,
NDUFC2, NDUFS6, NEDD8, NIP7, NMI, NOP53, NPM1, NSMCE4A, NT5C, NUDC, NUDT14, NXN, OSGEP, PCNA, PCP2, PDAP1, PDE9A, PET100, PFDN5, PHPT1, PIH1D1, PIN1, PIN4, PLAAT3, PLEKHA4,
POLR2F, POLR2J, POLR2K, POMP, POP7, PPIH, PPP1R35, PRELID1, PRKRIP1, PRMT1, PSENEN, PSMB4, PSMB8, PSMB9, PSME1, PTP4A3, PTRH2, RAMP1, RANBP1, RBKS, RGCC, RNASE6, ROMO1, RP9, RPA3,
RPL10A, RPL12, RPL13A, RPL14, RPL18, RPL21, RPL22, RPL23, RPL23A, RPL24, RPL26, RPL27, RPL27A, RPL30, RPL32, RPL34, RPL35, RPL36, RPL36AL, RPL37, RPL37A, RPL5, RPL7A, RPL9, RPLP2,
RPRML, RPS10, RPS11, RPS12, RPS13, RPS15, RPS15A, RPS16, RPS18, RPS19, RPS23, RPS25, RPS26, RPS27, RPS27A, RPS28, RPS3, RPS8, RPS9, RRP1, RRP9, RRS1, RWDD1, SARNP, SCAND1,
SEC11A, SELENOK, SEM1, SIVA1, SLC25A4, SMDT1, SNRPB2, SNRPD2, SNRPD3, SNRPG, SPAG7, SPCS1, SRP14, SRP9, SSBP1, SSNA1, STMN1, STX8, SUB1, SUGT1, TBCA, TEN1, TIMM13, TIMM44, TIMMDC1,
TLCD1, TMA7, TMEM11, TMEM242, TMEM258, TMEM97, TMPRSS9, TMSB10, TNNC2, TNNT2, TOMM22, TPT1, TRAPPC6A, TRMT112, TSR2, UBXN1, UFC1, UQCR11, USE1, VAMP8, VPS72, WDR38, YBEY, ZC3H15, ZCCHC17,
ZNF706

Study: GSE162208
